Organism: Homo sapiens
Source: Enrichr library Rummagene transcription factors
Set type: gene sets mined from supplementary tables of open-access papers
Resource: https://rummagene.com/

Genes (29):
- C1QL4 (complement C1q like 4)
- C2CD4C (C2 calcium dependent domain containing 4C)
- CATSPER3 (cation channel sperm associated 3)
- CFAP54 (cilia and flagella associated protein 54)
- CLEC3B (C-type lectin domain family 3 member B)
- CXCL10 (C-X-C motif chemokine ligand 10)
- DSPP (dentin sialophosphoprotein)
- ELMO1 (engulfment and cell motility 1)
- FARSB (phenylalanyl-tRNA synthetase subunit beta)
- FBXW4 (F-box and WD repeat domain containing 4)
- FOLR2 (folate receptor beta)
- FOLR3 (folate receptor gamma)
- GNL1 (G protein nucleolar 1)
- GPRC5C (G protein-coupled receptor class C group 5 member C)
- KANK1 (KN motif and ankyrin repeat domains 1)
- LIMS2 (LIM zinc finger domain containing 2)
- LYPD8 (LY6/PLAUR domain containing 8)
- NAPEPLD (N-acyl phosphatidylethanolamine phospholipase D)
- NCOA2 (nuclear receptor coactivator 2)
- PAOX (polyamine oxidase)
- PCDH20 (protocadherin 20)
- PGAP2 (post-GPI attachment to proteins 2)
- RPUSD2 (RNA pseudouridine synthase domain containing 2)
- SAP130 (Sin3A associated protein 130)
- SGPP2 (sphingosine-1-phosphate phosphatase 2)
- TMEM11 (transmembrane protein 11)
- UBAP1 (ubiquitin associated protein 1)
- WDR3 (WD repeat domain 3)
- XKR9 (XK related 9)

Set: PMC8306006-12711 2021 657 MOESM15 ESM.xlsx-CHA-Unnamed 7 TCFL5
Study: PMC8306006
